Organism: Homo sapiens
Source: DisGeNET, all sources
Class: Congenital Abnormality

Score 0.1 to 0.3 (17):
NR0B1, CYB5A, CYP11B1, CYP17A1, NR5A1, GATA4, IRF6, MAP3K1, POR, SOX9, SRY, VAMP7, WT1, ZFPM2, WWOX, DMRT3, B3GLCT

Disease: Hypoplasia of vagina
UMLS: C0345309
